Set: GOMF_MRNA_M_6_A_METHYLTRANSFERASE_ACTIVITY
Species: Mus musculus
Database: MSigDB 2026.2.Mm, GO molecular function
Description: mRNA m(6)A methyltransferase activity
Exact source: GO:0001734

Members (6):
Mettl16, Tmt1a3, Mettl14, Hpd, Tmt1a, Mettl3
